Organism: Danio rerio
Source: Alliance of Genome Resources disease annotations
Evidence codes: IEA electronic annotation

Associated genes (1):
- copb2 (coat protein complex I subunit beta 2): implicated via orthology, IEA based on COPB2 (Hsa)

Disease: primary autosomal recessive microcephaly 19
A primary autosomal recessive microcephaly that has material basis in homozygous or compound heterozygous mutation in the COPB2 gene on chromosome 3q23.
Identifier: DOID:0070281
Synonyms: MCPH19
Parent terms: is a autosomal recessive primary microcephaly
